Organism: Mus musculus
Source: miEAA, miRPathDB GO Biological process mature

microRNAs (7):
- mmu-miR-125b-2-3p
- mmu-miR-148a-3p
- mmu-miR-148b-3p
- mmu-miR-152-3p
- mmu-miR-1960
- mmu-miR-201-5p
- mmu-miR-2861

microRNA set: regulation of ossification
